# ABprapppapa

Organism: Caenorhabditis elegans
Source: WormBase anatomy annotations

embryonic cell

Genes expressed here (5):
- ten-1 (EGF-like domain-containing protein;Teneurin-1;Tox-GHH domain-containing protein): WBPaper00025239
- hlh-14 (Helix-loop-helix protein 14): WBPaper00006354
- egl-18 (Putative transcription factor egl-18): WBPaper00004833
- elt-6 (Transcription factor elt-6): WBPaper00004833
- hcp-3 (Histone H3-like centromeric protein hcp-3): uncertain, WBPaper00005281

Identifier: WBbt:0006361
Parent terms: is a apoptotic cell; is a embryonic cell
